Organism: Homo sapiens
Source: GenCC gene-disease validity submissions

Genes (1):
- KYNU (kynureninase): definitive (autosomal recessive, ClinGen) PMID:8706755 PMID:17334708; strong (autosomal recessive, Labcorp Genetics (formerly Invitae)) PMID:28792876 PMID:31923704; limited (autosomal recessive, Laboratory for Molecular Medicine); strong (autosomal recessive, PanelApp Australia) PMID:17334708 PMID:28792876

Disease: vertebral, cardiac, renal, and limb defects syndrome 2
Identifier: MONDO:0060555
